Gene set: MP:0005023 abnormal wound healing
Species: Mus musculus
Database: Enrichr library MGI Mammalian Phenotype 2017
Set type: genes associated with a phenotype

Genes (14):
Cpb2 Ccr2 Fga Gsn Hspb1 Il6ra Mdk Plec Ppm1a Ptgs1 Ptgs2 Rac2 Spp1 Slpi
